# adenylate cyclase-inhibiting G protein-coupled acetylcholine receptor signaling pathway

Organism: Bos taurus
Source: Gene Ontology annotations
Aspect: biological process
Evidence codes: IBA biological aspect of ancestor; ISS sequence or structural similarity

An adenylate cyclase-inhibiting G protein-coupled receptor signaling pathway initiated by acetylcholine binding to its receptor, and ending with the regulation of a downstream cellular process.

Genes annotated directly (2):
- CHRM2 (cholinergic receptor muscarinic 2): involved in, ISS; IBA
- OPRM1 (opioid receptor mu 1): involved in, ISS

Genes annotated directly: involved in, IBA (4):
CHRM1, CHRM5, HRH3, HRH4

Identifier: GO:0007197
Synonyms: muscarinic acetylcholine receptor, adenylate cyclase inhibiting pathway; muscarinic acetylcholine receptor, adenylyl cyclase inhibiting pathway
Parent terms: is a adenylate cyclase-inhibiting G protein-coupled receptor signaling pathway; is a G protein-coupled acetylcholine receptor signaling pathway
